Organism: Homo sapiens
Source: Harmonizome dataset TargetScan Predicted Nonconserved microRNA Targets
Set type: microRNA
Association: target gene-microRNA associations predicted using nonconserved miRNA seed sequences
Measurement: association by computational motif search

Genes (361):
MRS2, CWC25, CRISP3, MAP3K7CL, ZNF133, CERKL, SLC2A5, GATAD1, KLF10, PCDHB16, THPO, AIMP2, SAT1, TEX9, MRPL30, ARL14, CCL8, SLC71A1, THSD4, RNF138, RAVER2, OTX2, SAPCD1, CEACAM8, LARP1B,
ZNF879, GYPE, LITAF, MAP9, MLC1, MATCAP2, ZFR2, GPANK1, CCDC144NL, MBLAC1, MROH8, NMRK1, FCHO2, SRSF7, TGM1, MPEG1, PPFIA2, TBX19, DUSP18, KCNA5, IAPP, ZPR1, RAB27B, CNGB1, RGS1,
GPATCH11, DCP1A, WDR43, UNC13B, ZNF839, LIMS4, TJP2, TIMCC, CILP2, ATP8A2, LIMS3, C1orf115, AK4, TANGO6, NCOR1, C20orf202, ARHGAP31, CBX7, MED1, NWD1, RBBP9, PDE4B, BRMS1, KDM4C, MAP3K14,
INO80, BST1, HJV, HSPA12A, NHERF2, OLA1, CPA4, RNFT2, ZKSCAN8, DAPP1, MCM9, RAPGEF5, HDGF, NUP160, CCDC136, ACTR1B, CCDC93, FANCD2, SIRAL2, SECISBP2L, TMEM139, GPX8, USP32, EPOP, ZNF14,
ITPKC, WDR59, SNAP29, B4GALT1, PIEZO2, USP6, RHD, NPLOC4, GJB7, APH1A, LAT, CDKN1A, KMT5B, XPO4, PCSK1, ERBB3, FAM222B, MEGF6, FAM3D, ARHGAP42, SLC47A2, NPY4R, KICS2, EPOR, ARL2BP,
AKT3, SCML2, HS3ST5, LILRB1, IP6K3, SGMS1, CHRNA1, DLL3, SPARC, SORT1, NADK, MGAT1, NAP1L4, IFNAR1, CCDC152, OPA1, ASAP3, CCNJL, TMEM186, ROR1, ARHGAP6, NSD2, PUS7L, DDX5, PAQR7,
AMIGO1, ALDH1A2, TLCD3B, ALPG, TRAF1, GALR1, EYA3, GPR107, SPACDR, BCL2L11, ZNF45, EEF1A1, CLDN18, GRIK3, AK2, EPB41L2, SPAST, SPTBN1, KRTAP10-11, FBXO31, CREBL2, ZFYVE26, QRSL1, SGPP1, HABP4,
TBC1D5, SLC2A2, MMS22L, ARHGEF40, P2RY8, ACVRL1, ABRAXAS1, BRCA1, ME1, SLC7A11, HTR2C, HDAC8, IRX2, KISS1, ARFGEF3, SLC30A10, FGF11, PAM, MATN1, DDX52, NUMBL, BTNL3, PTCH1, CCN3, GLUD1,
LOC100506422, AKT2, BLNK, TOR1AIP1, CPXCR1, CARD8, MBD2, E2F6, PNN, SMYD4, PDE6A, PDYN, LHFPL4, HPS5, C16orf54, ERLIN2, GPRASP1, KYAT3, ATG4B, SNAI3, RALGAPB, CALHM4, PSG8, PSG1, PRPSAP1,
FNIP1, SMS, EPB41L5, PCDH10, CHST2, YPEL2, PTPRJ, CCDC78, ZNF621, TMEM168, PAGR1, IGFBP4, ATG13, LBR, SMIM8, SSTR2, GPR65, MTF2, CRISPLD2, FAM90A7, HERC6, KLK7, FAM90A1, HEY2, TBC1D13,
CTXN2, CDADC1, IDI1, PBRM1, GCNT4, SLC11A2, YEATS2, PTPN21, KLRC1, TNFSF13B, FIGN, IL5, NIF3L1, TRIM56, TTC19, PDE1C, PLPP7, KLRC2, RELL1, KDM2B, ALCAM, RNF4, ADGRV1, CENPN, SLC2A13,
SULT1A3, RAMAC, GAN, SULT1A4, BTN2A2, KANK4, RSAD2, CFAP418, SLC23A3, GABRA2, OR13A1, DLG1, SMARCA1, CACNB4, PSMG3, UPRT, GLP1R, HPCAL4, ALDOB, ABCA6, TRPM6, LYRM1, EPCIP, KRTAP5-2, ABL1,
PHF2, TLK1, MTERF1, SLC9C2, UNC45B, CSTF2T, MPP2, TCTA, MXRA5, MPC2, PRDM1, ZNF396, TIMM8A, SLC1A1, ZC3HAV1, PXN, GSE1, TFAP2E, SFRP2, SLBP, BMPER, ANXA11, RNPS1, CASS4, PTPRN,
MAT2B, SULF2, TOM1L2, NFE2L3, CCDC62, PHF12, SIRPB2, OXCT1, CTCFL, ITIH6, EZR, HMGN1, RTN4, ADAM8, NUDCD1, MAB21L3, RFC1, SYTL4, RNF20, RPP14, ABHD15, RAD1, SLC9A8, ARHGEF37, SMCP,
SNTN, RGL4, FLG2, XIRP1, UBAC2, NID1, C1RL, GBA1, P2RX1, VSTM2L, CCR4

Gene list: hsa-miR-345
microRNA 345. microRNAs (miRNAs) are short (20-24 nt) non-coding RNAs that are involved in post-transcriptional regulation of gene expression in multicellular organisms by affecting both the stability and translation of mRNAs. miRNAs are transcribed by RNA polymerase II as part of capped and polyadenylated primary transcripts (pri-miRNAs) that can be either protein-coding or non-coding. The primary transcript is cleaved by the Drosha ribonuclease III enzyme to produce an approximately 70-nt stem-loop precursor miRNA (pre-miRNA), which is further cleaved by the cytoplasmic Dicer ribonuclease to generate the mature miRNA and antisense miRNA star (miRNA*) products. The mature miRNA is incorporated into a RNA-induced silencing complex (RISC), which recognizes target mRNAs through imperfect base pairing with the miRNA and most commonly results in translational inhibition or destabilization of the target mRNA. The RefSeq represents the predicted microRNA stem-loop. [provided by RefSeq, Sep 2009] (NCBI Entrez Gene Database, 442910)
Link: http://www.targetscan.org/cgi-bin/targetscan/vert_70/targetscan.cgi?mirg=hsa-miR-345
